Relations of Homo sapiens CES3 in curated interaction databases, through Pathway Commons

CES3 interacts with APP (IntAct/BioGRID) [PMID 28514442, 33961781]; BMPR2 (BioGRID) [PMID 15188402]; C1QA (BioGRID) [PMID 33961781]; CEACAM8 (BioGRID) [PMID 33961781]; DEFB106A (BioGRID) [PMID 33961781]; DEFB106B (BioGRID) [PMID 33961781]; MCU (BioGRID) [PMID 33961781]; PDGFRA (BioGRID) [PMID 33961781]; PTPRK (IntAct/BioGRID) [PMID 26186194, 28514442, 33961781]; SPX (BioGRID) [PMID 33961781]; SUOX (IntAct/BioGRID) [PMID 28514442, 33961781]; TMEM25 (IntAct/BioGRID) [PMID 26186194, 28514442, 33961781]; TMTC4 (IntAct/BioGRID) [PMID 28514442, 33961781]; TRAV20 (BioGRID) [PMID 33961781].